Organism: Mus musculus
Source: miEAA, NPInter mature

microRNAs (4):
mmu-miR-1949 mmu-miR-223-3p mmu-miR-693-3p mmu-miR-677-5p

microRNA set: Usp6nl
